# SERPINI1

Organism: Homo sapiens
Source: miEAA, NPInter mature

microRNAs (112):
hsa-miR-181c-3p, hsa-miR-181b-5p, hsa-miR-502-3p, hsa-miR-520f-3p, hsa-miR-137-3p, hsa-miR-548c-3p, hsa-miR-548d-3p, hsa-miR-655-3p, hsa-miR-4262, hsa-miR-4282, hsa-miR-935, hsa-miR-429, hsa-miR-556-3p, hsa-miR-548i, hsa-miR-636, hsa-miR-367-3p, hsa-miR-301a-3p, hsa-miR-449c-3p, hsa-miR-518c-3p, hsa-miR-548w, hsa-miR-374a-3p, hsa-miR-181a-3p, hsa-miR-181d-5p, hsa-miR-200b-3p, hsa-miR-1183,
hsa-miR-377-3p, hsa-miR-142-3p, hsa-miR-7-2-3p, hsa-miR-3144-3p, hsa-miR-513b-5p, hsa-miR-27b-3p, hsa-miR-656-3p, hsa-miR-526b-3p, hsa-miR-500a-3p, hsa-miR-331-3p, hsa-miR-302c-3p, hsa-miR-145-3p, hsa-miR-802, hsa-miR-2053, hsa-miR-605-5p, hsa-miR-4312, hsa-miR-200a-3p, hsa-miR-196a-3p, hsa-miR-455-3p, hsa-miR-30b-3p, hsa-miR-570-3p, hsa-miR-873-5p, hsa-miR-362-3p, hsa-miR-648, hsa-miR-3120-3p,
hsa-miR-875-3p, hsa-miR-381-3p, hsa-miR-302a-3p, hsa-miR-3133, hsa-miR-335-3p, hsa-miR-200c-3p, hsa-miR-3161, hsa-miR-195-3p, hsa-miR-27a-3p, hsa-miR-30c-1-3p, hsa-miR-591, hsa-miR-16-2-3p, hsa-miR-200b-5p, hsa-miR-30a-3p, hsa-miR-21-3p, hsa-miR-3143, hsa-miR-548j-5p, hsa-miR-449b-3p, hsa-miR-4314, hsa-miR-125b-2-3p, hsa-miR-543, hsa-miR-7-1-3p, hsa-miR-514b-3p, hsa-miR-607, hsa-miR-374b-3p,
hsa-miR-1208, hsa-miR-3126-3p, hsa-miR-559, hsa-miR-494-3p, hsa-miR-1231, hsa-miR-590-3p, hsa-miR-516b-3p, hsa-miR-641, hsa-miR-330-3p, hsa-miR-548b-3p, hsa-miR-651-5p, hsa-miR-196b-3p, hsa-miR-138-2-3p, hsa-miR-3065-3p, hsa-miR-514a-3p, hsa-miR-500b-5p, hsa-miR-4272, hsa-miR-4307, hsa-miR-301b-3p, hsa-miR-518a-3p, hsa-miR-218-1-3p, hsa-miR-527, hsa-miR-452-3p, hsa-miR-374c-5p, hsa-miR-548h-5p,
hsa-miR-448, hsa-miR-30d-3p, hsa-miR-30e-3p, hsa-miR-300, hsa-miR-1279, hsa-miR-619-3p, hsa-miR-1299, hsa-miR-32-3p, hsa-miR-584-5p, hsa-miR-3074-3p, hsa-miR-421, hsa-miR-548a-5p
